Organism: Homo sapiens
Source: Rat Genome Database Pathway Ontology annotations
Evidence codes: IDA direct assay; ISO sequence orthology; ISS sequence or structural similarity

Genes annotated directly (3):
- AGT (angiotensinogen): ISO PMID:21167013
- LGALS2 (galectin 2): IDA PMID:15129282
- ITGA1 (integrin subunit alpha 1): ISS PMID:10536667

Pathway: myocardial infarction pathway
Myocardial infarction, commonly known as heart attack, is a serious, sudden heart condition characterized by varying degrees of chest pain, weakness, sweating, nausea and vomiting, sometimes causing loss of consciousness. It occurs when parts of the heart muscle die because they are not supplied with enough blood.
Identifier: PW:0000299
Synonyms: heart attack pathway; myocardial infarct pathway
Parent terms: is a cardiovascular system disease pathway
